PMC7940623-41467 2021 21725 MOESM11 ESM.xlsx-Extended Data Table 9 regulons-MAZ Extended MAZ
Homo sapiens, Enrichr library Rummagene transcription factors

Study: PMC7940623
Set type: gene sets mined from supplementary tables of open-access papers
Resource: https://rummagene.com/

Genes (41):
ASXL1, B4GALT2, C2CD2L, CAMSAP3, CFAP69, CHAF1A, CPEB3, DENND5B, EML3, FBXO42, GABRB3, GNB3, HIP1, ID1, IGSF9, INAFM1, KAT2B, KREMEN1, MAZ, NELL2, PAFAH2, PLEKHH3, PLTP, PPP1R12B, PRR12,
PRSS23, QPCTL, RALGAPA2, RNF145, RPTOR, SCYL3, SHD, SLC35F2, SLC8A2, SMUG1, SOX10, SP2, SPEN, TAGAP, USPL1, ZNF205
